Organism: Homo sapiens
Source: Alliance of Genome Resources disease annotations
Evidence codes: IAGP association of genotype and phenotype

Associated genes (1):
- SPINT2 (serine peptidase inhibitor, Kunitz type 2): implicated, IAGP

Disease: congenital secretory sodium diarrhea 3
A secretory diarrhea that has material basis in homozygous or compound heterozygous mutation in the SPINT2 gene on chromosome 19q13.
Identifier: DOID:0060781
Synonyms: congenital secretory sodium diarrhea 3, syndromic; congenital secretory sodium diarrhea 3, with or without other congenital anomalies; congenital secretory sodium diarrhoea 3; congenital secretory sodium diarrhoea 3 syndromic; congenital secretory sodium diarrhoea 3 with or without other congenital anomalies; congenital sodium diarrhea
Parent terms: is a secretory diarrhea; is a autosomal recessive disease; is a congenital diarrhea; is a inherited metabolic disorder; is a Multiple Abnormalities
